# 2-methylcitrate synthase activity

Organism: Pseudomonas aeruginosa PAO1
Source: Gene Ontology annotations
Aspect: molecular function
Evidence codes: IBA biological aspect of ancestor; IEA electronic annotation

Catalysis of the reaction: H2O + oxaloacetate + propanoyl-CoA = (2R,3S)-2-methylcitrate + CoA + H+.

Genes annotated directly (1):
- prpC (methylcitrate synthase): enables, IEA; IBA

Identifier: GO:0050440
Parent terms: is a acyltransferase activity, acyl groups converted into alkyl on transfer
